Gene set: protein N-linked glycosylation (GO:0006487)
Species: Danio rerio
Database: FishEnrichr library GO Biological Process 2018
Set type: genes annotated to a Gene Ontology biological process

Genes (42):
- alg11 (ALG11 alpha-1,2-mannosyltransferase)
- alg12 (ALG12 alpha-1,6-mannosyltransferase)
- alg3 (ALG3 alpha-1,3- mannosyltransferase)
- alg5 (ALG5 dolichyl-phosphate beta-glucosyltransferase)
- alg6 (ALG6 alpha-1,3-glucosyltransferase)
- alg8 (ALG8 alpha-1,3-glucosyltransferase)
- alk (ALK receptor tyrosine kinase)
- b3galt10.1 (beta-1,3-galactosyltransferase 10, tandem duplicate 1)
- b3galt11 (beta-1,3-galactosyltransferase 11)
- b3galt1a (beta-1,3-galactosyltransferase 1a)
- b3galt1b (beta-1,3-galactosyltransferase 1b)
- b3galt2 (beta-1,3-galactosyltransferase 2)
- dad1 (defender against cell death 1)
- ddost (dolichyl-diphosphooligosaccharide--protein glycosyltransferase non-catalytic subunit)
- dolpp1 (dolichyldiphosphatase 1)
- dpagt1 (dolichyl-phosphate N-acetylglucosaminephosphotransferase 1)
- fut8a (fucosyltransferase 8a (alpha (1,6) fucosyltransferase))
- fut8b (fucosyltransferase 8b (alpha (1,6) fucosyltransferase))
- LOC100333524
- LOC100537407 (beta-1,3-galactosyltransferase 2)
- magt1 (magnesium transporter 1)
- mgat1a (alpha-1,3-mannosyl-glycoprotein 2-beta-N-acetylglucosaminyltransferase a)
- mgat1b (alpha-1,3-mannosyl-glycoprotein 2-beta-N-acetylglucosaminyltransferase b)
- mgat5 (alpha-1,6-mannosylglycoprotein 6-beta-N-acetylglucosaminyltransferase)
- mogs (mannosyl-oligosaccharide glucosidase)
- pmm2 (phosphomannomutase 2)
- rpn1 (ribophorin I)
- rpn2 (ribophorin II)
- si:ch73-195i19
- st6galnac3 (ST6 (alpha-N-acetyl-neuraminyl-2,3-beta-galactosyl-1,3)-N-acetylgalactosaminide alpha-2,6-sialyltransferase 3)
- st6galnac4 (ST6 (alpha-N-acetyl-neuraminyl-2,3-beta-galactosyl-1,3)-N-acetylgalactosaminide alpha-2,6-sialyltransferase 4)
- st6galnac5a (ST6 (alpha-N-acetyl-neuraminyl-2,3-beta-galactosyl-1,3)-N-acetylgalactosaminide alpha-2,6-sialyltransferase 5a)
- st6galnac5b (ST6 (alpha-N-acetyl-neuraminyl-2,3-beta-galactosyl-1,3)-N-acetylgalactosaminide alpha-2,6-sialyltransferase 5b)
- st6galnac6 (ST6 (alpha-N-acetyl-neuraminyl-2,3-beta-galactosyl-1,3)-N-acetylgalactosaminide alpha-2,6-sialyltransferase 6)
- stt3b (STT3 oligosaccharyltransferase complex catalytic subunit B)
- syvn1 (synovial apoptosis inhibitor 1, synoviolin)
- tmem165 (transmembrane protein 165)
- trappc11 (trafficking protein particle complex subunit 11)
- tusc3 (tumor suppressor candidate 3)
- uggt1 (UDP-glucose glycoprotein glucosyltransferase 1)
- uggt2 (UDP-glucose glycoprotein glucosyltransferase 2)
- vcp (valosin containing protein)
